Organism: Homo sapiens
Source: TransmiR v3, ChIP-seq

Level 1: binding at a predicted promoter (5):
- hsa-mir-6851
- hsa-mir-4530
- hsa-mir-6892
- hsa-mir-9-2
- hsa-mir-12136

Level 2: binding at a promoter supported by high-throughput data (7):
hsa-mir-182 hsa-mir-183 hsa-mir-3197 hsa-mir-567 hsa-mir-6738 hsa-mir-6805 hsa-mir-96

Transcription factor: ZNF213 (zinc finger protein 213)
